# GO0030858 positive regulation of epithelial cell differentiation

Organism: Mus musculus
Source: miEAA, miRWalk GO mature

microRNAs (9):
mmu-miR-145a-5p, mmu-miR-324-3p, mmu-miR-30e-5p, mmu-miR-200a-3p, mmu-miR-134-5p, mmu-miR-124-3p, mmu-miR-26a-5p, mmu-miR-9-5p, mmu-miR-425-5p
